GO0012506 vesicle membrane
Homo sapiens, miEAA, miRWalk GO mature

microRNAs (38):
hsa-miR-32-5p, hsa-let-7a-5p, hsa-miR-100-5p, hsa-miR-24-3p, hsa-miR-223-3p, hsa-let-7e-5p, hsa-miR-18a-3p, hsa-miR-433-3p, hsa-miR-92b-3p, hsa-miR-744-5p, hsa-miR-98-5p, hsa-let-7b-5p, hsa-miR-148b-3p, hsa-miR-93-5p, hsa-miR-324-3p, hsa-miR-548b-3p, hsa-miR-92a-1-5p, hsa-miR-877-3p, hsa-miR-378a-3p, hsa-miR-7-5p, hsa-miR-16-5p, hsa-miR-215-5p, hsa-miR-26a-5p, hsa-miR-34a-5p, hsa-miR-328-3p,
hsa-miR-423-3p, hsa-miR-124-3p, hsa-miR-335-5p, hsa-miR-1-3p, hsa-miR-340-5p, hsa-miR-148a-3p, hsa-miR-192-5p, hsa-miR-21-5p, hsa-miR-96-5p, hsa-miR-128-3p, hsa-miR-155-5p, hsa-miR-27b-3p, hsa-miR-30a-5p
